# CCR4-NOT complex binding

Organism: Rattus norvegicus
Source: Gene Ontology annotations
Aspect: molecular function
Evidence codes: IBA biological aspect of ancestor; IEA electronic annotation; ISO sequence orthology

Binding to a CCR4-NOT complex.

Genes annotated directly (5):
- Helz (helicase with zinc finger): enables, IEA; ISO
- LOC134485113 (meiosis regulator and mRNA stability factor 1-like): enables, IBA
- Rc3h1 (ring finger and CCCH-type domains 1): enables, IEA; ISO
- Marf1 (meiosis regulator and mRNA stability factor 1): enables, IBA
- Garre1 (granule associated Rac and RHOG effector 1): enables, IBA; ISO

Identifier: GO:1905762
Parent terms: is a protein-containing complex binding
